Relations of Homo sapiens AGRP in curated interaction databases, through Pathway Commons

AGRP interacts with ASB7 (IntAct/BioGRID) [PMID 28514442, 33961781]; BIRC6 (IntAct/BioGRID) [PMID 28514442, 33961781]; FBLN1 (IntAct/BioGRID) [PMID 28514442]; GHRL (HPRD) [PMID 11196643]; GRN (IntAct/BioGRID) [PMID 28514442, 33961781]; KCTD10 (IntAct/BioGRID) [PMID 28514442]; MC3R (HPRD) [PMID 9893984]; MC4R (BioGRID/HPRD) [PMID 10318826, 12815165]; MC5R (HPRD) [PMID 9892020]; NHLRC3 (IntAct/BioGRID) [PMID 28514442, 33961781]; NOTCH2 (IntAct/BioGRID) [PMID 28514442, 33961781]; TK1 (IntAct/BioGRID) [PMID 28514442, 33961781]; ZER1 (BioGRID) [PMID 33961781].